Organism: Homo sapiens
Source: Harmonizome dataset PhosphoSitePlus Substrates of Kinases
Set type: kinase
Association: substrate-kinase associations from low-throughput or high-throughput phosphoproteomics data
Measurement: association by data aggregation

Genes (1):
PRKAA1

Gene set: CAMKK2
calcium/calmodulin-dependent protein kinase kinase 2, beta. The product of this gene belongs to the Serine/Threonine protein kinase family, and to the Ca(2+)/calmodulin-dependent protein kinase subfamily. The major isoform of this gene plays a role in the calcium/calmodulin-dependent (CaM) kinase cascade by phosphorylating the downstream kinases CaMK1 and CaMK4. Protein products of this gene also phosphorylate AMP-activated protein kinase (AMPK). This gene has its strongest expression in the brain and influences signalling cascades involved with learning and memory, neuronal differentiation and migration, neurite outgrowth, and synapse formation. Alternative splicing results in multiple transcript variants encoding distinct isoforms. The identified isoforms differ in their ability to undergo autophosphorylation and to phosphorylate downstream kinases. [provided by RefSeq, Jul 2012] (NCBI Entrez Gene Database, 10645)
Link: http://www.ncbi.nlm.nih.gov/gene/10645
